PMC8028707-12864 2021 7505 MOESM1 ESM.xlsx-Supp T5 Up DownDEG-Unnamed 1
Homo sapiens, Enrichr library Rummagene signatures

Study: PMC8028707
Set type: gene sets mined from supplementary tables of open-access papers
Resource: https://rummagene.com/

Labelled up (865):
ABCA1, ABHD14B, ABHD3, ACCSL, ACP5, ACSM5, ACSS1, ADA, ADAM33, ADAMTS1, ADAMTS10, ADAMTS15, ADAMTS4, ADAMTS7, ADCY4, ADD3, ADGRA2, ADGRD1, ADGRL4, ADM, AEBP1, AFAP1L1, AGMO, AGT, AGTRAP,
AHNAK, AIF1, AIFM3, ALDH1A1, ALDH1A2, ALDH1A3, ALDH3B1, ALDH4A1, ALX1, ALX3, ANGPT4, ANTKMT, ANTXR2, ANXA2, ANXA2P2, ANXA3, ANXA4, ANXA8, ANXA8L1, AOX1, APCDD1, APLNR, APOA1, APOD, APOE,
APOLD1, AQP4, ARAP1, ARHGAP28, ARHGAP29, ARHGAP4, ARHGEF40, ARSG, ASAP3, ASIP, ASPA, ATG4C, ATOH8, ATP13A4, ATP1A2, ATP1B2, ATP1B3, ATP2A3, B4GALT1, BACE2, BAG3, BAMBI, BBOX1, BCAM, BCAT2,
BCL7C, BGN, BICC1, BMP4, BMP5, BMP6, BMP7, BNC2, BOC, BRI3, C1QTNF1, C1QTNF5, C1QTNF7, C1R, C1S, C2CD4B, C2CD4D, C3, C3AR1, C4A, C4B, C4B_2, C7, CA5B, CALCR,
CAPN6, CARHSP1, CASKIN2, CASP6, CASQ2, CAVIN2, CAVIN3, CBS, CCDC13, CCDC141, CCDC190, CCN1, CCN3, CD109, CD248, CD302, CD38, CD63, CD68, CD81, CD9, CD93, CD99, CDC42EP1, CDC42EP2,
CDC42EP4, CDCA7L, CDH1, CDH5, CDKN1B, CDKN1C, CEMIP, CERCAM, CERS2, CFAP300, CFB, CFH, CFI, CHADL, CHCHD10, CHCHD6, CHMP4C, CHST14, CHST9, CKB, CLCF1, CLDN11, CLDN19, CLDN5, CLEC3B,
CLIC1, CLIC4, CLU, CMTM5, CMTM7, CNKSR3, CNN2, CNP, CNTFR, COL11A1, COL11A2, COL12A1, COL13A1, COL14A1, COL18A1, COL1A1, COL1A2, COL20A1, COL2A1, COL3A1, COL5A2, COL6A1, COL6A2, COL8A1, COL8A2,
COLEC12, COX7A1, CPNE2, CPXM1, CPZ, CRABP1, CRABP2, CREB5, CRIP1, CRISPLD1, CROCC, CRTAP, CST6, CTDSP1, CTF1, CTNNAL1, CTSL, CTSV, CTXN3, CX3CR1, CXCL12, CXCR4, CYBA, CYP1B1, CYP27A1,
CYP4V2, CYSRT1, DAB2, DACT2, DAW1, DBI, DBX2, DCHS1, DCN, DDAH2, DDC, DDO, DHCR7, DIPK1B, DIPK1C, DLL1, DLL4, DMGDH, DMP1, DNPH1, DOCK5, DOCK6, DPP4, DRD2, DSE,
DSG2, DSP, DUSP1, ECSCR, EFCC1, EFEMP1, EFNA4, EFNB1, EFS, ELN, ELOVL2, EMILIN1, EMP3, ENG, EPHA3, EPHB4, EPHX1, EPHX2, EPOR, EPPK1, EPSTI1, ERCC4, ERMN, ESAM, ETNPPL,
EVA1B, EVC2, EYA1, EYA2, F10, F2RL1, F3, FA2H, FABP5, FABP5P3, FAM181B, FAM228B, FAM229A, FBLN1, FBLN2, FBLN5, FCER2, FCGR2A, FCGR2B, FCGR2C, FCGRT, FGFR1, FGFR2, FGFR3, FGFRL1,
FIBIN, FKBP10, FKBP14, FLI1, FLNA, FLT1, FLT3LG, FMOD, FN1, FNDC3B, FOLR2, FOLR3, FOXC2, FOXD2, FOXF1, FOXF2, FOXO1, FREM2, FRMD4B, FRZB, FTL, FUCA1, FUCA2, FZD1, FZD10,
FZD2, FZD7, FZD8, GAB1, GAREM2, GATA2, GBP5, GDF1, GFAP, GFRA3, GJA1, GJB1, GJB2, GJB6, GJC2, GLI1, GLI2, GLI3, GLIS2, GLT8D2, GLTP, GMFG, GNA14, GNB3, GNG11,
GNPTG, GPR37, GPR37L1, GPRC5A, GPT, GPX7, GPX8, GREM1, GRIN2C, GSN, GSTA1, GSTA2, GSTA3, GSTA5, GSTM3, GSTP1, GSTT1, GSTT2, GSTT2B, GULP1, GYPC, H3-3A, H3-5, HACD4, HAPLN2,
HAPLN3, HBB, HBD, HDAC1, HEPACAM, HEPH, HEY2, HHATL, HHEX, HHIP, HHIPL1, HIC1, HMG20B, HMOX1, HOMER3, HR, HSD17B6, HSPA1A, HYAL1, ID1, ID3, ID4, IDNK, IER5L, IFI27,
IFI27L1, IFI27L2, IFITM2, IFITM3, IGF2, IGFBP2, IGFBP4, IGFBP7, IL20RA, INAFM1, INHBB, INPPL1, ISLR, ISYNA1, ITGB3, ITGB4, ITGB5, ITGBL1, ITIH2, ITPKB, JAG1, JAM2, JUNB, JUP, KANK2,
KCNE4, KCNE5, KCNG2, KCNJ10, KDELR3, KDR, KIAA1755, KIF7, KLF2, KLF4, KLF5, KLHDC8B, KLK10, KRT19, KRT8, LAMA1, LAMA2, LAMB1, LAMB2, LAPTM5, LAT2, LCAT, LGALS9, LGALS9B, LGALS9C,
LGI4, LGR6, LLGL1, LMCD1, LOXL1, LPAR1, LPIN3, LRIG1, LRIG3, LRP10, LRP5, LRRC17, LRRC55, LRRC61, LTC4S, LUM, LZTS2, MAGT1, MAL, MAP3K11, MAP3K8, MAPK13, MARVELD1, MASP1, MCRIP2,
MCUB, MDFI, MDFIC, MDFIC2, MEIS1, MESP1, MET, METRN, METRNL, METTL27, MFAP2, MFAP5, MFRP, MGP, MGST1, MGST2, MICALL1, MICALL2, MID1IP1, MISP3, MKNK2, MLC1, MMP14, MMP2, MMP28,
MNS1, MOXD1, MR1, MRC2, MRPL57, MS4A8, MSI1, MSLN, MSMO1, MSX1, MSX2, MT1X, MT2A, MT3, MUSK, MUSTN1, MX1, MX2, MXRA8, MYL12A, MYL12B, MYL9, MYO1C, MYO1E, MYOF,
MYRF, MZT2A, MZT2B, NACC2, NAGK, NAIP, NAPRT, NAT1, NAT2, NDRG2, NEDD4, NES, NFATC1, NFATC4, NFKBIZ, NGFR, NHERF1, NHSL1, NID1, NID2, NKD1, NKX2-2, NKX2-8, NKX6-2, NNAT,
NOTCH1, NOTCH2, NOTCH3, NOTUM, NR2F2, NR3C1, NR4A1, NRARP, NT5DC2, NTN3, NWD1, NYNRIN, OAF, OCLN, OGN, OLFML1, OLFML2A, OLFML3, OLIG1, OLIG2, OPALIN, OSR1, OTOR, OTOS, OTX1,
OXCT1, P2RY2, P3H3, PALLD, PAMR1, PAPLN, PAQR7, PARD6G, PBXIP1, PCOLCE, PCSK1N, PDE6A, PDE6G, PDGFRB, PDGFRL, PDLIM4, PDPN, PEBP4, PERP, PGF, PGM5, PHGDH, PHLDB2, PHYHD1, PI16,
PIPOX, PLA2R1, PLAC9, PLAT, PLAU, PLCD3, PLD2, PLD4, PLEKHG3, PLEKHG6, PLEKHH2, PLEKHH3, PLEKHO2, PLIN3, PLLP, PLPP3, PLXNB1, PLXNB3, PMP22, PNRC2, POSTN, PPDPF, PPL, PPP1R14A, PPP1R15A,
PPP1R1B, PPP1R3B, PPP1R3C, PRDX1, PRELP, PRKD2, PRODH, PROS1, PROSER2, PRR5L, PTCH1, PTGR1, PTK7, PTPN6, PYGM, QPRT, QSOX1, RAB34, RAB3D, RAB3IL1, RAB7B, RADIL, RAMP1, RAMP2, RANBP3L,
RARG, RARRES1, RARRES2, RASL12, RBM38, RBM43, RECK, REEP6, RELL1, REM1, RFX2, RGR, RHBDL2, RHOC, RHOG, RHOJ, RHOU, RNPEPL1, ROR2, RORC, RPL39, RPRM, RPS27, RPS28, RPS29,
RYR1, S100A1, S100A11, S100A16, S100A4, S1PR1, S1PR5, SALL1, SALL3, SAPCD2, SARDH, SBSPON, SCARA3, SCARA5, SCARF2, SCD, SCRG1, SDSL, SEC14L5, SEC61A1, SELENBP1, SELENOM, SELENOO, SEMA3B, SEMA3G,
SEMA6A, SERINC2, SERPINB1, SERPING1, SERPINH1, SERTAD3, SFRP4, SFRP5, SGCA, SGK1, SH2B2, SHBG, SIVA1, SIX2, SLAIN1, SLC13A3, SLC13A4, SLC13A5, SLC14A1, SLC16A12, SLC16A3, SLC16A9, SLC1A4, SLC20A2, SLC22A1,
SLC22A16, SLC22A6, SLC22A8, SLC25A1, SLC25A24, SLC26A2, SLC27A1, SLC2A12, SLC35D2, SLC35G1, SLC37A2, SLC38A3, SLC38A5, SLC39A8, SLC40A1, SLC41A1, SLC43A1, SLC5A11, SLC5A5, SLC5A6, SLC6A12, SLC6A13, SLC7A11, SLC7A2, SLC9A2,
SLCO2A1, SLCO2B1, SMIM1, SMO, SNCAIP, SNRNP70, SNTA1, SNX18, SOX10, SOX17, SOX21, SPACDR, SPATA20, SPC24, SPHK1, SPON2, SPRY1, SQOR, SREBF1, SRGN, SRPX, SS18, SSPN, ST6GALNAC2, STAR,
STEAP1, STEAP1B, STEAP3, STING1, STK3, STK31, STRA6, SVIL, SWAP70, TAGLN2, TBX18, TCF7L1, TCF7L2, TCIM, TF, TFAP2B, TFPI2, TGIF2, TGM2, THBD, THBS2, THSD1, THSD4, TJP2, TLR3,
TM4SF1, TMBIM1, TMC7, TMEM119, TMEM125, TMEM144, TMEM220, TMEM256, TMEM278, TMEM37, TMEM51, TMEM61, TMEM97, TNC, TNFRSF10A, TNFRSF10B, TNFRSF10C, TNFRSF10D, TNFSF10, TNFSF13, TNNI1, TNS1, TOB1, TOB2, TOX,
TP53I13, TPM2, TPRA1, TRIL, TRIM34, TRIM38, TRIM47, TRIM8, TRMT44, TRPV3, TSKU, TSPAN1, TSPAN15, TSPAN33, TSPAN4, TST, TTC23, TTR, TTYH1, TUBB6, TULP3, TWIST1, TWIST2, TXNIP, TYRP1,
UACA, UBC, UCP2, UGT8, UNC5B, UNC93B1, USHBP1, VAMP5, VCAM1, VCAN, VCL, VGLL2, VIM, VIT, VWA1, VWF, WDR86, WFDC2, WFIKKN2, WNT16, WNT6, WNT7B, WWTR1, YAP1, ZAP70,
ZBTB20, ZC3H12A, ZFP36L1, ZHX2, ZIC1, ZIC2, ZIC4, ZIC5, ZNF3, ZNF395, ZNF423, ZNF444, ZNF580, ZNF786, ZNRF3
